GO term: formaldehyde metabolic process
Species: Mus musculus
Database: Gene Ontology annotations
Description: The chemical reactions and pathways involving formaldehyde (methanal, H2C=O), a colorless liquid or gas with a pungent odor, commonly used as a fixative or an antibacterial agent.
Identifier: GO:0046292
Synonyms: formaldehyde metabolism; methanal metabolic process; methanal metabolism
Parent terms: is a aldehyde metabolic process; is a small molecule metabolic process
Child terms with annotated genes: formaldehyde biosynthetic process (1); formaldehyde catabolic process (3)
Aspect: biological process
Evidence codes: ISO sequence orthology

Genes annotated directly (1):
- Aldh3a2 (aldehyde dehydrogenase family 3, subfamily A2): involved in, ISO

Further genes annotated to more specific terms (4):
Kdm3a Esd Adh5 Adh4
